# vitamin binding

Organism: Homo sapiens
Source: Harmonizome dataset GO Molecular Function Annotations 2015
Set type: molecular function

Interacting selectively and non-covalently with a vitamin, one of a number of unrelated organic substances that occur in many foods in small amounts and that are necessary in trace amounts for the normal metabolic functioning of the body. (Gene Ontology, GO_0019842)

Genes (77):
- MCCC1 (methylcrotonyl-CoA carboxylase subunit 1)
- HACL2 (2-hydroxyacyl-CoA lyase 2)
- PC (pyruvate carboxylase)
- PCCA (propionyl-CoA carboxylase subunit alpha)
- HACL1 (2-hydroxyacyl-CoA lyase 1)
- FTCD (formimidoyltransferase cyclodeaminase)
- TCN1 (transcobalamin 1)
- EGLN2 (egl-9 family hypoxia inducible factor 2)
- PHYH (phytanoyl-CoA 2-hydroxylase)
- FOLR2 (folate receptor beta)
- S100G (S100 calcium binding protein G)
- P4HA3 (prolyl 4-hydroxylase subunit alpha 3)
- RBP2 (retinol binding protein 2)
- TPK1 (thiamin pyrophosphokinase 1)
- LRAT (lecithin retinol acyltransferase)
- ALDH1A2 (aldehyde dehydrogenase 1 family member A2)
- CUBN (cubilin)
- CRABP1 (cellular retinoic acid binding protein 1)
- ACACB (acetyl-CoA carboxylase beta)
- IRX5 (iroquois homeobox 5)
- P3H2 (prolyl 3-hydroxylase 2)
- TCN2 (transcobalamin 2)
- PYGL (glycogen phosphorylase L)
- DHTKD1 (dehydrogenase E1 and transketolase domain containing 1)
- SEC14L2 (SEC14 like lipid binding 2)
- ADH4 (alcohol dehydrogenase 4 (class II), pi polypeptide)
- KL (klotho)
- EGLN3 (egl-9 family hypoxia inducible factor 3)
- FOLR1 (folate receptor alpha)
- GC (GC vitamin D binding protein)
- MMUT (methylmalonyl-CoA mutase)
- OGDHL (oxoglutarate dehydrogenase L)
- MTR (5-methyltetrahydrofolate-homocysteine methyltransferase)
- SLC46A1 (solute carrier family 46 member 1)
- RBP5 (retinol binding protein 5)
- PLOD3 (procollagen-lysine,2-oxoglutarate 5-dioxygenase 3)
- GNMT (glycine N-methyltransferase)
- PLOD1 (procollagen-lysine,2-oxoglutarate 5-dioxygenase 1)
- CBLIF (cobalamin binding intrinsic factor)
- PAM (peptidylglycine alpha-amidating monooxygenase)
- DBH (dopamine beta-hydroxylase)
- P3H3 (prolyl 3-hydroxylase 3)
- MMACHC (metabolism of cobalamin associated C)
- OPN4 (opsin 4)
- RBP1 (retinol binding protein 1)
- SLC19A1 (solute carrier family 19 member 1)
- RBP3 (retinol binding protein 3)
- PLOD2 (procollagen-lysine,2-oxoglutarate 5-dioxygenase 2)
- P4HA2 (prolyl 4-hydroxylase subunit alpha 2)
- RLBP1 (retinaldehyde binding protein 1)
- HLCS (holocarboxylase synthetase)
- P4HA1 (prolyl 4-hydroxylase subunit alpha 1)
- TYMS (thymidylate synthetase)
- IZUMO1R (IZUMO1 receptor, JUNO)
- ADH7 (alcohol dehydrogenase 7 (class IV), mu or sigma polypeptide)
- OGFOD3 (2-oxoglutarate and iron dependent oxygenase domain containing 3)
- OGDH (oxoglutarate dehydrogenase)
- P4HTM (prolyl 4-hydroxylase, transmembrane)
- FOLR3 (folate receptor gamma)
- C8G (complement C8 gamma chain)
- CRABP2 (cellular retinoic acid binding protein 2)
- RHO (rhodopsin)
- OGFOD1 (2-oxoglutarate and iron dependent oxygenase domain containing 1)
- TMLHE (trimethyllysine hydroxylase, epsilon)
- OPN5 (opsin 5)
- EGLN1 (egl-9 family hypoxia inducible factor 1)
- RBP7 (retinol binding protein 7)
- CD320 (CD320 molecule)
- LMBRD1 (LMBR1 domain containing 1)
- AFM (afamin)
- TTPA (alpha tocopherol transfer protein)
- OGFOD2 (2-oxoglutarate and iron dependent oxygenase domain containing 2)
- VDR (vitamin D receptor)
- CALB1 (calbindin 1)
- RBP4 (retinol binding protein 4)
- ALKBH3 (alkB homolog 3, alpha-ketoglutarate dependent dioxygenase)
- P3H1 (prolyl 3-hydroxylase 1)

Link: http://amigo.geneontology.org/amigo/term/GO:0019842
